# Colon - Fibroblasts (cell type enriched in tissue)

Organism: Homo sapiens
Source: Human Protein Atlas

Genes (48):
- ZNF423 (zinc finger protein 423)
- LHFPL6 (LHFPL tetraspan subfamily member 6)
- ADAMTS16 (ADAM metallopeptidase with thrombospondin type 1 motif 16)
- MMP27 (matrix metallopeptidase 27)
- LTBP2 (latent transforming growth factor beta binding protein 2)
- CPVL (carboxypeptidase vitellogenic like)
- HSD11B1 (hydroxysteroid 11-beta dehydrogenase 1)
- FAM180B (family with sequence similarity 180 member B)
- COL14A1 (collagen type XIV alpha 1 chain)
- PID1 (phosphotyrosine interaction domain containing 1)
- FLRT2 (fibronectin leucine rich transmembrane protein 2)
- MFAP4 (microfibril associated protein 4)
- PI16 (peptidase inhibitor 16)
- AADACL2 (arylacetamide deacetylase like 2)
- PLD3 (phospholipase D family member 3)
- C16orf89 (chromosome 16 open reading frame 89)
- IGFBP6 (insulin like growth factor binding protein 6)
- ITGBL1 (integrin subunit beta like 1)
- OMD (osteomodulin)
- PLAC9 (placenta associated 9)
- ECM1 (extracellular matrix protein 1)
- PCOLCE2 (procollagen C-endopeptidase enhancer 2)
- GPNMB (glycoprotein nmb)
- P2RX2 (purinergic receptor P2X 2)
- SHISA6 (shisa family member 6)
- FBLN1 (fibulin 1)
- RECK (reversion inducing cysteine rich protein with kazal motifs)
- CFD (complement factor D)
- WNT2 (Wnt family member 2)
- SFRP2 (secreted frizzled related protein 2)
- TNXB (tenascin XB)
- SLIT3 (slit guidance ligand 3)
- CLEC3B (C-type lectin domain family 3 member B)
- CILP (cartilage intermediate layer protein)
- FAM180A (family with sequence similarity 180 member A)
- CMKLR2 (chemerin chemokine-like receptor 2)
- SDC2 (syndecan 2)
- GPC6 (glypican 6)
- IGSF10 (immunoglobulin superfamily member 10)
- MYOC (myocilin)
- GSN (gelsolin)
- ANGPTL5 (angiopoietin like 5)
- DCN (decorin)
- TIMP2 (TIMP metallopeptidase inhibitor 2)
- CD248 (CD248 molecule)
- F10 (coagulation factor X)
- OLFML1 (olfactomedin like 1)
- FBN1 (fibrillin 1)
